ITGA2
Homo sapiens, miEAA, miRTarBase mature

microRNAs (104):
hsa-miR-103a-3p, hsa-miR-106a-5p, hsa-miR-106b-5p, hsa-miR-107, hsa-miR-1247-3p, hsa-miR-1255a, hsa-miR-1255b-5p, hsa-miR-1293, hsa-miR-1297, hsa-miR-1468-3p, hsa-miR-15a-5p, hsa-miR-15b-5p, hsa-miR-16-5p, hsa-miR-17-5p, hsa-miR-18a-5p, hsa-miR-18b-5p, hsa-miR-195-5p, hsa-miR-196a-3p, hsa-miR-1976, hsa-miR-19a-3p, hsa-miR-19b-3p, hsa-miR-20a-5p, hsa-miR-20b-5p, hsa-miR-26a-5p, hsa-miR-26b-5p,
hsa-miR-302a-3p, hsa-miR-302b-3p, hsa-miR-302c-3p, hsa-miR-302d-3p, hsa-miR-302e, hsa-miR-30a-5p, hsa-miR-3121-5p, hsa-miR-335-5p, hsa-miR-363-5p, hsa-miR-371a-5p, hsa-miR-371b-5p, hsa-miR-372-3p, hsa-miR-372-5p, hsa-miR-373-3p, hsa-miR-373-5p, hsa-miR-3919, hsa-miR-424-5p, hsa-miR-4279, hsa-miR-432-3p, hsa-miR-4465, hsa-miR-4468, hsa-miR-4483, hsa-miR-4506, hsa-miR-4694-5p, hsa-miR-4720-3p,
hsa-miR-4722-3p, hsa-miR-4735-3p, hsa-miR-4740-3p, hsa-miR-4804-3p, hsa-miR-497-5p, hsa-miR-5001-3p, hsa-miR-5004-3p, hsa-miR-513c-5p, hsa-miR-514b-5p, hsa-miR-519d-3p, hsa-miR-520a-3p, hsa-miR-520b-3p, hsa-miR-520c-3p, hsa-miR-520d-3p, hsa-miR-520e-3p, hsa-miR-520f-3p, hsa-miR-526b-3p, hsa-miR-539-5p, hsa-miR-548ac, hsa-miR-548aj-5p, hsa-miR-548aw, hsa-miR-548az-5p, hsa-miR-548bb-3p, hsa-miR-548d-3p, hsa-miR-548f-5p,
hsa-miR-548g-5p, hsa-miR-548h-3p, hsa-miR-548n, hsa-miR-548t-5p, hsa-miR-548x-5p, hsa-miR-548z, hsa-miR-5680, hsa-miR-580-3p, hsa-miR-616-5p, hsa-miR-636, hsa-miR-649, hsa-miR-6513-3p, hsa-miR-6727-3p, hsa-miR-6744-5p, hsa-miR-6745, hsa-miR-6747-3p, hsa-miR-6756-5p, hsa-miR-6766-5p, hsa-miR-6778-3p, hsa-miR-6787-3p, hsa-miR-6791-3p, hsa-miR-6829-3p, hsa-miR-6836-3p, hsa-miR-6838-5p, hsa-miR-6885-3p,
hsa-miR-8062, hsa-miR-873-5p, hsa-miR-891b, hsa-miR-93-5p
